Set: several psychiatric disorders
Species: Homo sapiens
Database: Harmonizome dataset GAD Gene-Disease Associations
Description: disease cluster belonging to disease group psych (Genetic Association Database)
Set type: disease
Association: gene-disease associations curated from genetic association studies
Measurement: genetic association by data aggregation from genome-wide association and other genetic association studies

Genes (299):
DLG1, POMC, NBEA, HTR3A, DDC, BDKRB2, FAAH, HTR2A, CRHR2, S100B, GHRH, CCKBR, NSF, RELN, SLC6A5, SLC1A1, HOMER1, GHRHR, HOMER2, NPY2R, NR3C2, NOS2, NTF4, PREB, GABBR2,
GABRA5, NRP1, GMFB, SLC6A11, CRIPT, CNTN1, CCKAR, ASTN1, DLGAP4, CHRNB1, DLG3, OXT, CNTN3, HTR1A, CALCB, ADRB1, PRLR, SLC6A2, VIPR2, AANAT, ADRA1B, NLGN2, NCAM1, SLC17A7, CNTNAP1,
CNTN6, GABRG1, VIP, GRM3, PPP1R1B, CRHBP, LEP, SLC6A12, NOS1, TAC3, GRK3, NRG2, ADRA2A, PLD2, SLC1A4, GNRHR2, NTSR2, HTR7, NGFR, CAMK1, GNRH1, UBE3A, CHRNA1, MAOA, AVPR2,
HTR1E, SERPINA6, OPRK1, GRIK4, GABRP, GLRB, HOXA1, GRM2, TRHR, GRM4, NPPB, NEUROD2, NLGN1, SHMT2, HTR5A, PIK3CG, DBI, TACR1, OPRM1, ACHE, NPPC, PLCB4, SNAP29, GABRE, SLC1A2,
GAD1, GRIK5, HTR3B, CHRNA7, PICK1, ADRB2, GRIA1, SLC1A3, NTRK3, CALCA, PYY, PLCD1, NPPA, OXTR, INHBA, NRG3, ADCYAP1R1, NRXN2, CRH, MAOB, NPR2, NCAM2, BDKRB1, SSTR3, HTR1B,
NRXN1, GRIN2A, GRM6, HTR1F, SHBG, HTR2C, GLRA1, BDNF, GABRA3, SST, GABRQ, PENK, HTR1D, INPP1, GAL, GNRHR, OSM, CHRNE, CCK, PRKCA, GRIA3, GALR3, GDF2, GABRB2, DRD3,
NOS3, GABRG2, MAGI2, GRIP1, ADA, NEUROD1, HCRTR1, SLC6A13, ADORA2A, SLC1A7, GABRB3, NGF, CHAT, CHRM1, DRD2, GABRA1, ASTN2, GRIN3A, NR3C1, NRG1, ADRA1D, GRIK1, CNTN2, PLCD4, CNTF,
L1CAM, ADRA1A, CNTN5, GABRG3, DBH, GRIK2, SLC1A6, NOS2P1, NTRK1, SLC6A1, PLCG2, PLCG1, NPR3, PNMT, GABRR2, GDNF, ACTN2, CHRNB3, SLC6A3, CHRNG, SHMT1, SSTR2, DISC1, GABRD, EGFR,
NEUROG1, NSUN4, SDC2, PDXK, KNG1, ADCYAP1, DRD1, ATP10A, CORT, SLC6A4, CHRND, CNTFR, GALR1, LYN, GRIN2B, HCRTR2, NPY5R, CHRNA2, EGF, NPR1, LHCGR, SLC6A9, GABBR1, SNAP25, AVP,
PLD1, UCN, CHRNA5, NTRK2, HTR6, NPY, ABCB1, RAPGEF4, TACR2, NTF3, VIPR1, SLTM, AKAP9, CNR1, DLG2, GLRA2, ADORA2B, GNB3, GABRR1, GAD2, PDYN, CHRNB2, GRM5, GRIA2, OPRD1,
SSTR4, AGTR1, PTN, ALDH5A1, ADORA3, LIF, CNTNAP2, AVPR1A, NEUROD4, GLRA3, NRCAM, GNRH2, TFIP11, ESR1, TPH1, TAC1, PMCH, LEPR, GRM7, TRH, SLC17A6, CRHR1, DRD5, CHRNA6, CHRM5,
CHRNB4, HTR2B, PRL, GABRA2, SYN1, GRIK3, GABRR3, TSC2, GRIA4, SNAP91, GRP, CHRM3, AUTS2, AGT, ARHGAP35, NTSR1, SNAP23, GABRA6, NRXN3, CARTPT, HTR4, NTS, GALR2, SSTR1
